# positive regulation of phospholipase activity

Organism: Homo sapiens
Source: Harmonizome dataset GO Biological Process Annotations 2015
Set type: biological process

Any process that increases the frequency, rate or extent of phospholipase activity, the hydrolysis of a phospholipid. (Gene Ontology, GO_0010518)

Genes (78):
ABL2 ADCY1 ADCY2 ADCY3 ADCY4 ADCY5 ADCY6 ADCY7 ADCY8 ADCY9 ADCYAP1R1 ADRA1A AGT AGTR1 ANG APOC2 ARF4 ARL1 AVPR1A AVPR1B C5AR1 CAMK4 CCL5 CCN1 CREB1
EDNRA EGFR ESR1 FGF2 FGFR1 FGFR2 FGFR3 FLT1 GNA13 GNA15 GNAQ GPR55 GRK2 HTR2A HTR2B ITK ITPR1 ITPR2 ITPR3 KIT LPAR1 LPAR2 MS4A2 NGF NMUR1
NMUR2 NTRK1 PDE1A PDE1B PDE1C PDGFRA PDGFRB PDPK1 PLA2G1B PLA2G5 PLCB2 PLCG1 PRKACA PRKACB PRKACG PRKAR1A PRKAR1B PRKAR2A PRKAR2B PRKCA PRKCD PRKCE PRKCG PRKCZ RASGRP4
S1PR4 SELE TXK

Link: http://amigo.geneontology.org/amigo/term/GO:0010518
